Transcription factor: SHOX2 (SHOX homeobox 2)
Species: Homo sapiens
Database: TFLink, small-scale evidence

Targets (2):
- ACAN (aggrecan): inferred by curator [TRRUST]; PMID 29087512, 24421874
- NPPB (natriuretic peptide B): inferred by curator [TRRUST]; PMID 29087512, 24421874
